Organism: Homo sapiens
Source: miEAA, NPInter precursor

microRNAs (1):
- hsa-mir-99b

microRNA set: FAM171A2
